Organism: Rattus norvegicus
Source: Rat Genome Database disease ontology annotations
Evidence codes: ISO sequence orthology

Genes annotated directly (1):
- Rpgr: ISO from ClinVar PMID:25741868

Disease: retinitis pigmentosa 6
A retinitis pigmentosa that has material basis in variation in the chromosome region Xp21.3-p21.2.
Identifier: DOID:0110413
Synonyms: Retinitis Pigmentosa, X-Linked Recessive, 6; RP6
Parent terms: is a X-linked monogenic disease; is a retinitis pigmentosa
